Transcription factor: Ash1l (ASH1 like histone lysine methyltransferase)
Species: Mus musculus
Database: TFLink, small- and large-scale evidence

Targets (12):
Pde4d, Tgfb1, Hoxa7, Pcna, Timp1, Crebzf, Zic4, Acvr1, Ints7, Vgll3, Tcf4, Dtl
